# 12640676-Table4

Organism: Homo sapiens
Source: Harmonizome dataset GeneSigDB Published Gene Signatures
Set type: PubMedID
Association: gene-PubMedID associations by PubMedID of publication reporting gene signature
Measurement: association by data aggregation

Genes (26):
- ACSBG1 (acyl-CoA synthetase bubblegum family member 1)
- AEBP1 (AE binding protein 1)
- ANKRD17 (ankyrin repeat domain 17)
- APOC1 (apolipoprotein C1)
- CCDC28B (coiled-coil domain containing 28B)
- CCL21 (C-C motif chemokine ligand 21)
- CD247 (CD247 molecule)
- COL1A1 (collagen type I alpha 1 chain)
- COL1A2 (collagen type I alpha 2 chain)
- DEAF1 (DEAF1 transcription factor)
- ENO3 (enolase 3)
- GMPR (guanosine monophosphate reductase)
- GPT (glutamic--pyruvic transaminase)
- GRN (granulin precursor)
- HOXA7 (homeobox A7)
- ITM2B (integral membrane protein 2B)
- MDH1 (malate dehydrogenase 1)
- MXRA8 (matrix remodeling associated 8)
- MYL1 (myosin light chain 1)
- PLEKHA5 (pleckstrin homology domain containing A5)
- SH3GLB2 (SH3 domain containing GRB2 like, endophilin B2)
- SPARC (secreted protein acidic and cysteine rich)
- TCAP (titin-cap)
- THRSP (thyroid hormone responsive)
- TMEM255A (transmembrane protein 255A)
- ZBTB17 (zinc finger and BTB domain containing 17)

Study: PMID:12640676
Link: http://genesigdb.org/genesigdb/signaturedetail.jsp?signatureId=12640676-Table4
